negative regulation of secretion
Macaca mulatta, Gene Ontology annotations

Any process that stops, prevents, or reduces the frequency, rate or extent of the controlled release of a substance from a cell or a tissue.

Identifier: GO:0051048
Synonyms: down regulation of secretion; down-regulation of secretion; downregulation of secretion
Parent terms: is a regulation of secretion; is a negative regulation of transport
Regulates: negatively regulates secretion
Child terms with annotated genes: negative regulation of peptide secretion (17); negative regulation of gastric acid secretion (3); negative regulation of pancreatic juice secretion (3); negative regulation of secretion by cell (74); negative regulation of saliva secretion (2)
Aspect: biological process
Evidence codes: IEA electronic annotation

Genes annotated directly (3):
- EGF (epidermal growth factor): involved in, IEA
- ERBB3 (erb-b2 receptor tyrosine kinase 3): involved in, IEA
- NRG1 (neuregulin 1): involved in, IEA

Further genes annotated to more specific terms (83):
- ADRA2A (adrenoceptor alpha 2A)
- ADRA2B (adrenoceptor alpha 2B)
- ADRA2C (adrenoceptor alpha 2C)
- ADTRP (androgen dependent TFPI regulating protein)
- ANXA1 (annexin A1)
- APOE (apolipoprotein E)
- ATP9A (ATPase phospholipid transporting 9A (putative))
- CBARP (CACN subunit beta associated regulatory protein)
- CCN3 (cellular communication network factor 3)
- CCR2 (C-C motif chemokine receptor 2)
- CD200 (CD200 molecule)
- CD300A (CD300a molecule)
- CD74 (CD74 molecule)
- CD84 (CD84 molecule)
- CHGA (chromogranin A)
- CRHBP (corticotropin releasing hormone binding protein)
- CRY1 (cryptochrome circadian regulator 1)
- CRY2 (cryptochrome circadian regulator 2)
- DPH3 (diphthamide biosynthesis 3)
- DRD2 (dopamine receptor D2)
- DRD3 (dopamine receptor D3)
- DRD4 (dopamine receptor D4)
- F2R (coagulation factor II thrombin receptor)
- FAM3D (FAM3 metabolism regulating signaling molecule D)
- FFAR4 (free fatty acid receptor 4)
- FRMD4A (FERM domain containing 4A)
- GGCX (gamma-glutamyl carboxylase)
- GJA1 (gap junction protein alpha 1)
- GNAI1 (G protein subunit alpha i1)
- GNAO1 (G protein subunit alpha o1)
- GNAQ (G protein subunit alpha q)
- GNAZ (G protein subunit alpha z)
- HMGCR (3-hydroxy-3-methylglutaryl-CoA reductase)
- HTR1B (5-hydroxytryptamine receptor 1B)
- IL1RAPL1 (interleukin 1 receptor accessory protein like 1)
- INHBB (inhibin subunit beta B)
- INS (insulin)
- IRS1 (insulin receptor substrate 1)
- KCNB1 (potassium voltage-gated channel subfamily B member 1)
- KCNK9 (potassium two pore domain channel subfamily K member 9)
- KLF7 (KLF transcription factor 7)
- LEP (leptin)
- LILRB1 (leukocyte immunoglobulin like receptor B1)
- MAMU-F (major histocompatibility complex, class I, F)
- NCKAP1L (NCK associated protein 1 like)
- NEUROG1 (neurogenin 1)
- NOTCH1 (notch receptor 1)
- NPVF (neuropeptide VF precursor)
- NPY2R (neuropeptide Y receptor Y2)
- NR1H3 (nuclear receptor subfamily 1 group H member 3)
- OPRM1 (opioid receptor mu 1)
- PDE1C (phosphodiesterase 1C)
- PNKD (PNKD metallo-beta-lactamase domain containing)
- PRKN (parkin RBR E3 ubiquitin protein ligase)
- PTGER3 (prostaglandin E receptor 3)
- RAB11FIP1 (RAB11 family interacting protein 1)
- RAB11FIP3 (RAB11 family interacting protein 3)
- RAB11FIP5 (RAB11 family interacting protein 5)
- RAB33B (RAB33B, member RAS oncogene family)
- RAB7A (RAB7A, member RAS oncogene family)
- RAP1A (RAP1A, member of RAS oncogene family)
- RAP1B (RAP1B, member of RAS oncogene family)
- REST (RE1 silencing transcription factor)
- RHBDF1 (rhomboid 5 homolog 1)
- RHBDF2 (rhomboid 5 homolog 2)
- RSAD2 (radical S-adenosyl methionine domain containing 2)
- SCT (secretin)
- SERGEF (secretion regulating guanine nucleotide exchange factor)
- SIRT4 (sirtuin 4)
- SNCA (synuclein alpha)
- SPI1 (Spi-1 proto-oncogene)
- SRRM3 (serine/arginine repetitive matrix 3)
- STK39 (serine/threonine kinase 39)
- STXBP3 (syntaxin binding protein 3)
- SYT11 (synaptotagmin 11)
- SYT4 (synaptotagmin 4)
- TFF2 (trefoil factor 2)
- TIFAB (TIFA inhibitor)
- TNFRSF1A (TNF receptor superfamily member 1A)
- VAMP3 (vesicle associated membrane protein 3)
- VAMP8 (vesicle associated membrane protein 8)
- VPS4B (vacuolar protein sorting 4 homolog B)
- WNK3 (WNK lysine deficient protein kinase 3)
